Set: hsa-miR-210
Species: Homo sapiens
Database: Harmonizome dataset TargetScan Predicted Conserved microRNA Targets
Link: http://www.targetscan.org/cgi-bin/targetscan/vert_70/targetscan.cgi?mirg=hsa-miR-210
Set type: microRNA
Association: target gene-microRNA associations predicted using conserved miRNA seed sequences
Measurement: association by computational motif search

Genes (32):
- ISCU (iron-sulfur cluster assembly enzyme)
- THSD7A (thrombospondin type 1 domain containing 7A)
- ZNF462 (zinc finger protein 462)
- NR1D2 (nuclear receptor subfamily 1 group D member 2)
- DIMT1 (DIM1 rRNA methyltransferase and ribosome maturation factor)
- ARMC1 (armadillo repeat containing 1)
- DENND6A (DENN domain containing 6A)
- B4GALT5 (beta-1,4-galactosyltransferase 5)
- SYNGAP1 (synaptic Ras GTPase activating protein 1)
- KCMF1 (potassium channel modulatory factor 1)
- MIGA2 (mitoguardin 2)
- KMT2D (lysine methyltransferase 2D)
- EFNA3 (ephrin A3)
- COXFA4 (cytochrome c oxidase associated subunit FA4)
- BDNF (brain derived neurotrophic factor)
- ZNF148 (zinc finger protein 148)
- MEF2A (myocyte enhancer factor 2A)
- GPD1L (glycerol-3-phosphate dehydrogenase 1 like)
- CPEB2 (cytoplasmic polyadenylation element binding protein 2)
- NEUROD2 (neuronal differentiation 2)
- MID1IP1 (MID1 interacting protein 1)
- HIF3A (hypoxia inducible factor 3 subunit alpha)
- SMG5 (SMG5 nonsense mediated mRNA decay factor)
- CLUH (CLUH binding protein of NUMT mRNA)
- ATG7 (autophagy related 7)
- FAM222A (family with sequence similarity 222 member A)
- SCRT1 (scratch family transcriptional repressor 1)
- ZFAND3 (zinc finger AN1-type containing 3)
- DTX1 (deltex E3 ubiquitin ligase 1)
- ELFN2 (extracellular leucine rich repeat and fibronectin type III domain containing 2)
- RGMA (repulsive guidance molecule BMP co-receptor a)
- CCDC9B (coiled-coil domain containing 9B)
